# ZNF549 (zinc finger protein 549)

Organism: Homo sapiens
Source: ChEA3 tissue library, lymphatic
Content: genes co-expressed with the factor in samples of this tissue

Co-expressed genes (300):
ZNF382, INO80D, ZNF431, RP11-74M13.4, FAM227A, ZNF814, ZNF766, VPS53, UNC80, DFFB, ASB3, ZNF426, ASTN2, ZNF599, DPY19L2P2, FSIP2, ZNF552, SPATA31G1, TBC1D32, ZNF611, CDK5RAP2, HTR3B, ZNF667, RP11-2I17.1, RP11-393I2.2,
ZNF257, LCTL, TRMT44, KIAA2012, KCNC4, TAS2R4, LRRC10, LRRC37A3, PGM5P2, AL590235.1, AVL9, CTD-2206N4.4, AMER2, TMEM182, DNM1P46, RP11-307A17.2, CFAP54, TFF2, ASB11, CNKSR2, TUT4, FAM228B, HTN1, ZNF587, CCDC30,
NRDE2, ZNF141, RFX3, AC010287.1, RP11-1016B18.1, GRM6, CTD-2521M24.4, RBM15, TBC1D8B, STK33, ZNF470, SACK1F, LLNLF-187D8.1, ANKRD36B, PPIL6, RPL7P25, GRK7, ZNF543, ZNF649, APOBEC3F, ZNF26, GABPB2, ZNF468, TPH1, ZNF169,
TRIM72, ZNF850, LPO, KCNA6, MTERF1, LINC03042, EDRF1, SLC15A1, HNRNPA1P68, SMG1, KIAA1328, ST8SIA5, PSMA6P1, IYD, OR4A14P, TPM3P9, GVQW1, ZNF891, SEZ6, SYNPO2L, ZNF493, GALR1, TTC34, AC004980.9, RP11-617J18.1,
GLB1L3, ANKRD36, ZNF417, DUOX1, KIF5C, USP49, POLR2J2, RSU1P2, ERCC6, ZNF70, GRID2IP, RP11-203I2.2, KPNA5, DMTF1, CELF5, FGF8, ZNF273, AVIL, DNAJC27, FAAP24, MIPOL1, APOBEC2, EYS, MS4A5, C10orf67,
CCNB3P1, NOXO1, COA1, GON4L, NIPBL, TTC21B, ZNF445, DPYSL5, RIC3, TP53TG5, ZDBF2, CTD-2554C21.2, RP11-490K7.4, TMEM45A, C6orf163, ZNF90P3, DEPDC4, MYT1L, RPH3A, CTD-2331H12.8, GRIN3A, KCNH1, OLA1P3, RP3-454G6.2, ADAMTSL3,
MYO15A, SPATA2P1, ZNF780B, SETD4, CSPG4P12, ZNF773, POU5F1P4, CIMIP5, UTS2B, GTF2IP11, TCERG1L, ZFP69B, GUSBP3, KIRREL3, TRPM7, REPS1, CEP126, SLC35E3, CICP27, H3-4, ZFP42, HNRNPA1P54, RPAP2, RP11-762H8.2, IBA57,
HNRNPA1P15, SHISAL2A, SPDYE7P, ZBTB8B, RP11-455G16.1, RP11-163E9.2, MAEL, FAM86C1P, ZNF791, SSXP10, UGT8, ACOT11, SCG3, ZNF451, GOSR1, RSKR, ZNF708, RP11-287D1.3, CTD-3105H18.14, MGAT4C, KCNH6, CNPY1, ZYG11A, PIP5KL1, PCSK2,
ICA1L, FEM1A, MREG, MAST1, RP11-486B10.4, TMEM67, WTAPP1, USH1G, DPPA4, KLF2P4, SPEN, RSPH3, SHISA9, SLC36A2, SMIM18, NUFIP1P1, CTDSPL2, POLR3DP1, ZNF519, CELF4, PCNPP5, ZNF226, ORC4, AP006285.1, AP006285.2,
ZFHX2, ZNF136, ZBTB25, SON, TRIM73, PHB1P5, HELLS, RP1-296G17.3, NANOGP1, ATF7IP, SYT12, CYP2D8P, KAT7, SLC47A2, CARF, NSD3, AC104057.1, LMOD2, TCAM1P, PTPRVP, SDHAP3, MCOLN3, RP11-64D22.1, TMC2, ZNF264,
RP13-638C3.6, ZNF675, CLEC18A, PCDHB9, ZNF526, H2BP1, KCNQ2, RPS3AP34, LRRC37B, VWC2, SMAD2, RP1-76C18.1, ZPR1P1, RP11-404F10.6, PCDHGB6, ZFP14, LRRC37A4P, YWHAZP4, MTCO3P43, DLEU1, CCDC187, AKAP13, TSSK2, PBOV1, RAD50,
ATRNL1, ESRRG, PIAS2, IGSF11, RP11-10O17.1, NUP155, RP11-234A1.1, SMG1P4, RO60, ZNF230, PTPRQ, CHRNA6, RBM12B, LCLAT1, ALG11, THAP5, BARHL1, LDHAL6FP, ZNF624, ZNF721, AC007256.5, SIMC1, OTUD3, ACSF3, SERINC4
